Organism: Homo sapiens
Source: miEAA, NPInter mature

microRNAs (7):
hsa-miR-138-2-3p, hsa-miR-214-3p, hsa-miR-34b-3p, hsa-miR-449c-3p, hsa-miR-548q, hsa-miR-615-3p, hsa-miR-940

microRNA set: MOV10
